Organism: Macaca mulatta
Source: Gene Ontology annotations
Aspect: biological process
Evidence codes: IEA electronic annotation

Genes annotated directly (1):
- TBX2 (T-box transcription factor 2): involved in, IEA

GO term: negative regulation of cardiac chamber formation
Any process that stops, prevents or reduces the frequency, rate or extent of cardiac chamber formation.
Identifier: GO:1901211
Synonyms: down regulation of cardiac chamber formation; down regulation of heart chamber formation; down-regulation of cardiac chamber formation; down-regulation of heart chamber formation; downregulation of cardiac chamber formation; downregulation of heart chamber formation
Parent terms: is a negative regulation of developmental process; is a regulation of cardiac chamber formation
Regulates: negatively regulates cardiac chamber formation
